Renin cell, Kidney
Mus musculus, CellMarker 2.0

Papers: Single-cell RNA sequencing reveals the mesangial identity and species diversity of glomerular cell transcriptomes. Nature communications 2021 (PMID 33837218) | Inhibition of the renin-angiotensin system causes concentric hypertrophy of renal arterioles in mice and humans. JCI insight 2021 (PMID 34762601)
Tissue: Kidney
Condition: normal

Marker genes (2):
- Akr1b7 (aldo-keto reductase family 1, member B7): experiment (PMID 34762601)
- Ren1 (renin 1 structural): experiment (PMID 33837218)
